Kidney_CT1_Fibroblast
Homo sapiens, Harmonizome dataset HuBMAP ASCT+B Annotations

Link: http://purl.obolibrary.org/obo/CL_1000692
Set type: cell type
Association: gene-cell type associations from curated genetic association studies
Measurement: association by various assays and literature curation

Genes (8):
- C7 (complement C7)
- COL1A1 (collagen type I alpha 1 chain)
- COL1A2 (collagen type I alpha 2 chain)
- COL4A1 (collagen type IV alpha 1 chain)
- DCN (decorin)
- LUM (lumican)
- VIM (vimentin)
- ZEB2 (zinc finger E-box binding homeobox 2)
